# regulation of vesicle fusion

Organism: Dictyostelium discoideum
Source: Gene Ontology annotations
Aspect: biological process
Evidence codes: IEA electronic annotation

Any process that modulates the frequency, rate or extent of vesicle fusion.

Genes annotated directly (1):
- vps45 (Sec1-like family protein): involved in, IEA

Further genes annotated to more specific terms (4):
DDB_G0269546 lvsB p2xA rab14

Identifier: GO:0031338
Parent terms: is a regulation of organelle organization; is a regulation of vesicle-mediated transport
Regulates: regulates vesicle fusion
Child terms with annotated genes: negative regulation of vesicle fusion (1); positive regulation of vesicle fusion (2); regulation of endosomal vesicle fusion (2)
